Organism: Homo sapiens
Source: Harmonizome dataset DrugBank Drug Targets
Set type: drug
Association: protein-drug associations by manual literature curation
Measurement: association by literature curation

Genes (7):
DRD2, CHRM1, CHRM2, HTR2B, BCHE, DRD1, ABCB1

Set: Triflupromazine
Link: http://www.drugbank.ca/drugs/DB00508
